Gene set: PMC8145441-REVISED Supplementary Table 2 Light.Xlsx-I MSS HS 5hmC-Gene MAP3K14
Species: Homo sapiens
Database: Enrichr library Rummagene kinases
Study: PMC8145441
Set type: gene sets mined from supplementary tables of open-access papers
Resource: https://rummagene.com/

Genes (386):
DDX21, TVP23A, ALPK3, DNAH17, HCAR3, SSBP3, EYA1, PYGL, ATAD3C, SEC61A2, SPTBN1, ZNF423, FGF1, PRPS2, METTL1, SERINC2, NLRP7, EFNA5, INPP4B, CCND2, MACROD1, FAM76B, CABIN1, TCF7L2, CNTNAP2,
SLC48A1, CLIP4, RHPN2, OCLN, SPATA24, SPTBN4, WAC, PRKAG2, DACT2, DOCK2, PRDM6, ELFN1, HOXC10, LGR6, CUX2, MAP3K20, TTLL5, COL16A1, DNASE1, TMCO4, TMEM95, GALNT3, UBA5, PITX2, DECR2,
NSD2, AHNAK, TTC39A, TOP1MT, UBE3C, MAFF, PIPOX, RAB3B, KIF4A, RHPN2P1, PLXNA2, MGMT, HMGCL, ZC3H3, MUC4, SPG7, POPDC3, SMOC2, A3GALT2, PHACTR3, KIF4B, SRC, B4GALNT1, PLAU, RAB40B,
PCSK5, RAD23B, KBTBD11, ANXA2P2, KCNN1, ACTN4, CCDC85C, CISD3, ATP13A2, ARHGEF10L, FER1L6, SETX, LRRC8B, TXNRD1, NTM, BARX1, BTNL9, TTC24, TPRG1L, ATG7, ST6GAL1, KDM6A, BAIAP2, STX3, SACK1A,
PKIG, TARS1, DPPA2, ZNFX1, DGCR2, MYO15A, AMHR2, ARHGAP42, TNPO2, DIP2C, TNR, MYMK, ZNF277, BMAL1, CRY1, BCAR3, WDR20, RBKS, GNGT2, CCL24, TDRP, GALC, ZBTB17, ASAP1, SLC22A1,
GALNT2, ZC3HAV1, ADAM10, EPHA8, FOXP1, ARHGDIA, DLGAP2, USP3, CATSPERT, MITF, NHEJ1, CD53, PRKCH, PACS2, ALDH2, GFUS, RCOR1, ATP11A, DNTTIP1, ADARB2, B3GALT2, GRK5, KDM5A, LMTK3, KLF13,
SMU1, CLASP2, ARHGAP26, CDC37, SALL3, STK38, EGF, ARHGAP15, GALNT18, ADRA2B, ZNRF1, TJP3, MOS, EEPD1, GMPR, AP1G2, UNC13B, SAMTOR, ZBBX, ZHX3, ARHGDIB, SLC22A14, UBXN11, FASN, SDE2,
RPTOR, RUVBL1, LNX1, ETNK1, DIXDC1, BCAS1, PIGU, WDR19, SUPT3H, ITSN2, SNTG1, RGS12, TRIM2, KPNB1, DLGAP4, TRRAP, TBC1D14, TCTN1, RAB40A, ABHD12B, LRRC30, GPX5, CWF19L1, EEIG2, ANXA2,
RUNX2, CARD9, TPTEP2-CSNK1E, PDZD2, FMN1, HARS1, MMP13, AMZ1, FRMD4A, ELMO1, PDGFC, MRPL54, OR5I1, HCAR2, STXBP2, RBFOX1, PHKB, EMG1, KDM8, FLAD1, UBAP2L, IGSF10, KRTCAP3, DAB2, CELSR3,
PLXNA1, FANCC, PCBP3, EPHX1, KCMF1, PEX14, C1QB, ASAP3, DDHD1, REEP3, ANKMY1, EPHA5, HLA-DOA, SPINK8, SCD, ARID1B, LRRC43, PPP2R2B, DAB1, NFIX, JMJD8, SCIN, CFDP1, OXTR, TUB,
GDPD5, GLI2, DNAJC12, COL1A1, ERBB3, HEYL, IQSEC1, BEGAIN, PTCD3, SHROOM3, EIF4B, ATP10B, MTCL2, CARD11, MSI1, ATAD3A, PLCL1, TFDP1, GRIP1, COL11A2, RPL34, EFEMP1, KIF1B, GTF2IRD1, MAP2K5,
PTPRN2, RNF40, TMEM38A, KDSR, LIMS2, SELENOS, PKN3, SHH, WDR7, DNAJC13, AFAP1, MTUS2, CDH18, DEPP1, RXRA, EEIG1, LRRC9, ATP5PB, LARGE1, EBF3, IFFO2, MSI2, GABPB2, NOTCH4, USP24,
ACTBL2, MAP3K3, RAPGEF1, ANXA13, ANKRD46, RPA3, SRSF4, EGLN2, ERC1, UBTD2, TRAPPC9, CSNK1E, SUCLG2, SERPINB2, KCNAB1, TFDP3, NEDD4L, ABCB8, KALRN, ACYP2, PTPRN, BPIFB2, DYSF, ONECUT2, TFAP2D,
BANP, DAPK2, SLC10A1, FIG4, NAPA, DMKN, EPHB6, TACO1, PPP1R1C, HTRA4, FHIT, MECP2, ZMYND11, RBM11, PXDN, RAP1GAP2, DTYMK, FBXO25, NOTCH1, PKD1, FAM53C, PNPLA1, TMEM209, CALN1, BLNK,
TTF2, KRT18, DNMBP, AP1B1, RNF216, PRPF39, ATAD3B, NLRP2, CA7, NRG3, BLTP3A, MLEC, NALF1, MYBPC3, CYP2B6, FKBP5, CIT, ENPP6, RAB40AL, AIG1, SLC25A34, SHB, LCLAT1, CUX1, THBS3,
FBLN1, PIGT, HPS1, AHDC1, LPP, DMXL1, GTSE1, LEKR1, GTF3C1, JPH1, GRM6
